# PMC2089068__F3

Organism: Homo sapiens
Source: Harmonizome dataset PFOCR Pathway Figure Associations 2023
Set type: pathway

Relative transcript levels for genes from carbon central metabolism for PB12 (first value) and PB13 (second value), as compared to JM101 (Pathway Figure Optical Character Recognition, )

Genes (9):
CIT EDA GALP MAL RPE SDHA SDHB SDHC SDHD

Study: PMC2089068
Link: https://pfocr.wikipathways.org/figures/PMC2089068__F3.html
